# PMC6488738-mmc6.xlsx-HLF-Target Gene HLF

Organism: Homo sapiens
Source: Enrichr library Rummagene transcription factors
Set type: gene sets mined from supplementary tables of open-access papers
Resource: https://rummagene.com/

Genes (32):
- LGALS3 (galectin 3)
- EPB41L3 (erythrocyte membrane protein band 4.1 like 3)
- NR1D1 (nuclear receptor subfamily 1 group D member 1)
- BTBD3 (BTB domain containing 3)
- SIK1 (salt inducible kinase 1)
- NDRG1 (N-myc downstream regulated 1)
- RORA (RAR related orphan receptor A)
- IGFBP5 (insulin like growth factor binding protein 5)
- NR4A1 (nuclear receptor subfamily 4 group A member 1)
- PBX3 (PBX homeobox 3)
- PER2 (period circadian regulator 2)
- ALDH1A1 (aldehyde dehydrogenase 1 family member A1)
- MET (MET proto-oncogene, receptor tyrosine kinase)
- KLF5 (KLF transcription factor 5)
- C3 (complement C3)
- HRK (harakiri, BCL2 interacting protein)
- RCC2 (regulator of chromosome condensation 2)
- NR4A3 (nuclear receptor subfamily 4 group A member 3)
- NDST3 (N-deacetylase and N-sulfotransferase 3)
- SPRED2 (sprouty related EVH1 domain containing 2)
- SLPI (secretory leukocyte peptidase inhibitor)
- CYBRD1 (cytochrome b reductase 1)
- PELI2 (pellino E3 ubiquitin protein ligase family member 2)
- SCG2 (secretogranin II)
- ABCA7 (ATP binding cassette subfamily A member 7)
- RPS6KA5 (ribosomal protein S6 kinase A5)
- PLK2 (polo like kinase 2)
- SOCS2 (suppressor of cytokine signaling 2)
- DUSP4 (dual specificity phosphatase 4)
- PCSK2 (proprotein convertase subtilisin/kexin type 2)
- PRKCA (protein kinase C alpha)
- SH3GL2 (SH3 domain containing GRB2 like 2, endophilin A1)

Study: PMC6488738
